innate immune response
Dictyostelium discoideum, Gene Ontology annotations

Innate immune responses are defense responses mediated by germline encoded components that directly recognize components of potential pathogens.

Identifier: GO:0045087
Synonyms: innate immunity; nonspecific immune response
Parent terms: is a immune response; is a defense response to symbiont
Aspect: biological process
Evidence codes: ISS sequence or structural similarity

Genes annotated directly (1):
- cybA (flavocytochrome b small subunit): involved in, ISS
